Organism: Homo sapiens
Source: DGIdb

Targets (4):
- GRIN2B (glutamate ionotropic receptor NMDA type subunit 2B): inhibitor; GuideToPharmacology
- GRIN2A (glutamate ionotropic receptor NMDA type subunit 2A): inhibitor; GuideToPharmacology
- GRIN2C (glutamate ionotropic receptor NMDA type subunit 2C): inhibitor; GuideToPharmacology
- GRIN2D (glutamate ionotropic receptor NMDA type subunit 2D): inhibitor; GuideToPharmacology

Compound: [3H]MDL105519
